# GUCUUUC

Organism: Homo sapiens
Source: miEAA, miRBase Seed family mature

microRNAs (1):
- hsa-miR-6830-3p
